Organism: Mus musculus
Source: singleCellBase
Tissue: Embryonic fibroblasts

Markers, PMID 30712874 (35):
Esd, Rps3a3, Rhox5, Mif, Tex19.1, Birc5, Gm10263, T, Ldha, Gm28438, Sec61bl, Nme1, Rps18-ps6, Anxa2, Bex1, S100a6, Gsto1, Selenoh, Serpinb2, Gm15772, Anxa1, Txn1, S100a4, Ran, Tubb5,
Gm11942, Pkm, Tagln2, Gsta4, Rps27l, Bex3, Ccn2, Timp1, Gm15459, Tnfrsf12a

Cell type: Long-term mefs, Embryonic fibroblasts
Papers: Optimal-Transport Analysis of Single-Cell Gene Expression Identifies Developmental Trajectories in Reprogramming
